Leukemia_Mollinedo08_117genes
Homo sapiens, GeneSigDB

Table 1 Major gene expression changes in DMSO-induced differentiation of HL-60 cells and peripheral blood human neutrophils 

Tissue: Leukemia
Study organism: Human
Platform: affy_U133A
Source paper: PMID 18547747, Table11

Genes (117):
- ADAM8 (ADAM metallopeptidase domain 8)
- ADORA2A (adenosine A2a receptor)
- AQP9 (aquaporin 9)
- BACH1 (BTB domain and CNC homolog 1)
- BAG2 (BAG cochaperone 2)
- BCL2A1 (BCL2 related protein A1)
- BCL6 (BCL6 transcription repressor)
- BHLHE40 (basic helix-loop-helix family member e40)
- BIRC2 (baculoviral IAP repeat containing 2)
- BIRC3 (baculoviral IAP repeat containing 3)
- BNIP3L (BCL2 interacting protein 3 like)
- BTG1 (BTG anti-proliferation factor 1)
- BTG2 (BTG anti-proliferation factor 2)
- BUB1B (BUB1 mitotic checkpoint serine/threonine kinase B)
- CASP1 (caspase 1)
- CASP3 (caspase 3)
- CASP8 (caspase 8)
- CAST (calpastatin)
- CCL2 (C-C motif chemokine ligand 2)
- CCL3 (C-C motif chemokine ligand 3)
- CCNA1 (cyclin A1)
- CCNA2 (cyclin A2)
- CCNB1 (cyclin B1)
- CCNB2 (cyclin B2)
- CCNE2 (cyclin E2)
- CD55 (CD55 molecule (Cromer blood group))
- CDC20 (cell division cycle 20)
- CDC25A (cell division cycle 25A)
- CDC45 (cell division cycle 45)
- CDC6 (cell division cycle 6)
- CDKN1A (cyclin dependent kinase inhibitor 1A)
- CDKN1B (cyclin dependent kinase inhibitor 1B)
- CDKN2D (cyclin dependent kinase inhibitor 2D)
- CEBPD (CCAAT enhancer binding protein delta)
- CEBPE (CCAAT enhancer binding protein epsilon)
- CR1 (complement C3b/C4b receptor 1 (Knops blood group))
- CR2 (complement C3d receptor 2)
- CXCL8 (C-X-C motif chemokine ligand 8)
- CXCR4 (C-X-C motif chemokine receptor 4)
- CYBB (cytochrome b-245 beta chain)
- DUSP6 (dual specificity phosphatase 6)
- FCGR2A (Fc gamma receptor IIa)
- FCGR2B (Fc gamma receptor IIb)
- HBP1 (HMG-box transcription factor 1)
- HSPA6 (heat shock protein family A (Hsp70) member 6)
- HSPA9 (heat shock protein family A (Hsp70) member 9)
- HSPB1 (heat shock protein family B (small) member 1)
- HSPBP1 (HSPA (Hsp70) binding protein 1)
- HSPE1 (heat shock protein family E (Hsp10) member 1)
- ICAM3 (intercellular adhesion molecule 3)
- ID1 (inhibitor of DNA binding 1)
- ID2 (inhibitor of DNA binding 2)
- IL10RA (interleukin 10 receptor subunit alpha)
- IL1B (interleukin 1 beta)
- IRF1 (interferon regulatory factor 1)
- IRF7 (interferon regulatory factor 7)
- IRF8 (interferon regulatory factor 8)
- ITGAM (integrin subunit alpha M)
- ITGAX (integrin subunit alpha X)
- JUNB (JunB proto-oncogene, AP-1 transcription factor subunit)
- MAD1L1 (mitotic arrest deficient 1 like 1)
- MAD2L1 (mitotic arrest deficient 2 like 1)
- MCM2 (minichromosome maintenance complex component 2)
- MCM3 (minichromosome maintenance complex component 3)
- MCM4 (minichromosome maintenance complex component 4)
- MCM5 (minichromosome maintenance complex component 5)
- MCM6 (minichromosome maintenance complex component 6)
- MCM7 (minichromosome maintenance complex component 7)
- MRPL3 (mitochondrial ribosomal protein L3)
- MYC (MYC proto-oncogene, bHLH transcription factor)
- NCF1 (neutrophil cytosolic factor 1)
- NCF2 (neutrophil cytosolic factor 2)
- NFKBIA (NFKB inhibitor alpha)
- NINJ1 (ninjurin 1)
- NOP56 (NOP56 ribonucleoprotein)
- ODC1 (ornithine decarboxylase 1)
- PINK1 (PTEN induced kinase 1)
- PLK1 (polo like kinase 1)
- POLD2 (DNA polymerase delta 2, accessory subunit)
- POLE2 (DNA polymerase epsilon 2, accessory subunit)
- POLR1C (RNA polymerase I and III subunit C)
- PSMA3 (proteasome 20S subunit alpha 3)
- PSMC3 (proteasome 26S subunit, ATPase 3)
- PTEN (phosphatase and tensin homolog)
- RAB4B (RAB4B, member RAS oncogene family)
- RCBTB2 (RCC1 and BTB domain containing protein 2)
- RFC3 (replication factor C subunit 3)
- RFC4 (replication factor C subunit 4)
- RFC5 (replication factor C subunit 5)
- RIPOR2 (RHO family interacting cell polarization regulator 2)
- RNF13 (ring finger protein 13)
- S100A12 (S100 calcium binding protein A12)
- S100A8 (S100 calcium binding protein A8)
- S100A9 (S100 calcium binding protein A9)
- SERPINA1 (serpin family A member 1)
- SMARCB1 (SWI/SNF related BAF chromatin remodeling complex subunit B1)
- SNAP23 (synaptosome associated protein 23)
- SNN (stannin)
- SNRPD1 (small nuclear ribonucleoprotein D1 polypeptide)
- SNRPF (small nuclear ribonucleoprotein polypeptide F)
- STK17B (serine/threonine kinase 17b)
- STX3 (syntaxin 3)
- SYCP2 (synaptonemal complex protein 2)
- SYNCRIP (synaptotagmin binding cytoplasmic RNA interacting protein)
- TGFBR2 (transforming growth factor beta receptor 2)
- TLR1 (toll like receptor 1)
- TLR2 (toll like receptor 2)
- TRAP1 (TNF receptor associated protein 1)
- TYROBP (transmembrane immune signaling adaptor TYROBP)
- UBE2S (ubiquitin conjugating enzyme E2 S)
- UMPS (uridine monophosphate synthetase)
- VAMP3 (vesicle associated membrane protein 3)
- VAMP5 (vesicle associated membrane protein 5)
- VNN2 (vanin 2)
- ZBTB18 (zinc finger and BTB domain containing 18)
- ZFP36L1 (ZFP36 like 1 zinc finger CCCH-type)
- ZNF266 (zinc finger protein 266)
